Organism: Homo sapiens
Source: Enrichr library Rummagene kinases
Set type: gene sets mined from supplementary tables of open-access papers
Resource: https://rummagene.com/

Genes (164):
AKAP8, VARS2, TAGLN, PHLDB3, IL10RB, PCYT2, NOP2, CTSK, OGG1, PMF1, ENTREP3, LTBP4, CUL7, RAB5B, PLEKHG5, GNB5, SETD6, MAD1L1, TUFT1, LAT, SLC35A2, TMEM132A, PRKACA, ABCB6, SIDT2,
OSBPL7, ABTB1, MIF4GD, UNC119, SMARCD1, XRN1, CYB561D1, SLC27A5, TSFM, GMIP, TMEM120A, NXF1, SLC9B2, SCAMP3, SLC35H1, USF2, TUT1, UNC13D, TRAF7, PCBP4, SPAG7, HDAC10, ROGDI, EFNA4, RSKR,
DIAPH1, TRIP6, TRAF4, THAP3, CCNDBP1, PTK7, RIT1, MLH3, TM2D3, PPP3CB, NOL7, PHF1, GDI1, POLD1, WDR90, SCRIB, RRM1, MTARC1, TRIM65, ARHGEF25, ELK1, EPN1, VTI1B, SRRT, ZNF410,
PNPLA6, DMPK, SFXN5, PMVK, WSB2, DHRS4L1, VCPKMT, IPO4, PHTF1, SIRT7, ZNF35, MAN2C1, TRIM14, DBP, CD320, HMCES, VARS1, EBP, TOPORS, CCDC138, SLC26A6, RHOT2, MXRA7, TOMM40, MYO1C,
FAM50A, ATAT1, MRI1, LAMTOR3, BBS1, CRELD1, ORAI3, NDUFS8, TAF2, FLOT2, CTNNAL1, RAVER1, CALML4, ATN1, GPN2, CFAP44, GSTO2, PSMG1, RGL2, DHRS4, AMDHD2, DENND4B, UCKL1, NPDC1, CFAP251,
INTS15, GALE, PIP4K2B, MBD1, GTF2A2, RABIF, NECAB3, SIGIRR, ZNF8, PPP1R37, MTG2, ANKRD39, INPP5K, CUL9, IRF9, DONSON, WDR35, ALDH4A1, NDST2, PMF1-BGLAP, THOC5, CCNA2, PRKAG1, MTSS2, MAP2K7,
PLPPR2, SYNE4, ENO2, MTF1, GOLGA1, PYROXD2, IRAK1, MPZL3, MAP4K2, TUBGCP6, SSH3, DHRS4L2, TMC4, STX5

Gene set: PMC8972054-MSB-18-e10682-s013.xlsx-Dataset EV8-CDK11A CDK11A
Study: PMC8972054
